GO term: RNA polymerase III type 2 promoter sequence-specific DNA binding
Species: Macaca mulatta
Database: Gene Ontology annotations
Description: Binding to a sequence of DNA that is a part of a type 2 promoter that controls transcription by RNA polymerase III. Type 2 promoters consist of an A box and a B box downstream of the transcription start site within the sequence within the sequence of the mature RNA. Type 2 promoters are found in many tRNA genes as well as in other small RNAs.
Identifier: GO:0001003
Parent terms: is a RNA polymerase III cis-regulatory region sequence-specific DNA binding
Aspect: molecular function
Evidence codes: IEA electronic annotation

Genes annotated directly (2):
- MTOR (mechanistic target of rapamycin kinase): enables, IEA
- MAF1 (MAF1 negative regulator of RNA polymerase III): enables, IEA
